embryonic mesothoracic segment
Drosophila melanogaster, FlyBase phenotype annotations (phenotypic class, or the anatomical structure affected)

Mesothoracic segment of the embryo.

Identifier: FBbt:00000169
Parent terms: is a mesothoracic segment; is a embryonic thoracic segment
Child terms with annotated genes: mesothoracic tracheal primordium (3); dorsal mesothoracic disc primordium (1); ventral mesothoracic disc primordium (1)

Genes whose perturbation gives this phenotype (15):
- Antp (Antennapedia): Antp<unspecified> (ectopic) PMID:15823536; Antp<unspecified> PMID:6631324; Antp<hs.PHTA> (heat sensitive) PMID:1353440
- esc (extra sexcombs): esc<unspecified> PMID:6631324
- Stat92E (Signal-transducer and activator of transcription protein at 92E): Stat92E<6349> (germline clone) PMID:16277982
- upd3 (unpaired 3): upd3<UE69> PMID:16277982
- Dfd (Deformed): Dfd<ΔC.hs> PMID:8625844; Dfd<ΔA.hs> PMID:8625844; Dfd<hs.PK> (heat sensitive) PMID:8625844
- Ubx (Ultrabithorax): Ubx<Ia.hs> PMID:9346235; Ubx<hs.PG> (heat sensitive) PMID:1970762
- kis (kismet): kis<1> (germline clone) PMID:10021337
- hb (hunchback): hb<b16> PMID:3100363; hb<Drv4> PMID:3100363; hb<12> PMID:7555732; 29 more
- hth (homothorax): hth<5E04>
- eve (even skipped): eve<4>
- exd (extradenticle): exd<1> (dorsal, posterior) PMID:1976570; exd<2> (ventral) PMID:1976570
- Kr (Kruppel): Kr<21> PMID:3917552; Kr<19> PMID:3917552; Kr<20> PMID:3917552; 13 more
- spen (split ends): spen<poc361> (ectopic) PMID:10556062
- Abd-B::Dfd: Abd-B::Dfd<ΔA.hs> (heat sensitive) PMID:8625844; Abd-B::Dfd<HD.hs> (heat sensitive) PMID:8625844
- bcd (bicoid): bcd<6> PMID:10741965

Further genes annotated to more specific terms (4):
- Pten (Phosphatase and tensin homolog)
- rho (rhomboid)
- Pc (Polycomb)
- Antp::Ubx
